Organism: Homo sapiens
Source: Harmonizome dataset Pathway Commons Protein-Protein Interactions
Set type: interacting protein
Association: protein-protein associations from low-throughput or high-throughput protein-protein interaction data
Measurement: association by data aggregation

Genes (2):
DBH, PNMT

Gene set: SLC18A1
solute carrier family 18 (vesicular monoamine transporter), member 1. The vesicular monoamine transporter acts to accumulate cytosolic monoamines into vesicles, using the proton gradient maintained across the vesicular membrane. Its proper function is essential to the correct activity of the monoaminergic systems that have been implicated in several human neuropsychiatric disorders. The transporter is a site of action of important drugs, including reserpine and tetrabenazine (Peter et al., 1993 [PubMed 7905859]). See also SLC18A2 (MIM 193001).[supplied by OMIM, Mar 2008] (NCBI Entrez Gene Database, 6570)
Link: http://www.ncbi.nlm.nih.gov/gene/6570
